Gene list: Endothelial cell - Placenta
Species: Homo sapiens
Database: Enrichr library HuBMAP ASCTplusB augmented 2022
Set type: marker genes of a cell type
Resource: https://hubmapconsortium.github.io/ccf-asct-reporter/

Genes (104):
RAB5C ABCA2 DDAH2 LGALS1 LMF2 MAP1S PDLIM7 RNF166 VAT1 PPM1M SLC25A29 DGKQ AMPD2 PRKACA PPP2R5B EMD SIPA1 MAPK3 IMPDH1 MAF1 FHL3 ARHGEF1 SHKBP1 NINJ1 DPP7
UBB PHC2 PKN1 EML3 PRR14 GSTO1 CARD19 UNC119 ACVR1B R3HDM4 ABR VWF TRABD IFNGR2 BACC1 MAN2B1 RELA TSPAN4 STARD8 GPX1 RASSF1 CDIP1 RGS19 CTSZ GNAI2
RPL29 MAP3K11 ITPKB IFITM2 CNPY3 PIK3C2B ABCC1 CAPNS1 RARA ARRDC2 ARID5A TTYH3 TMEM219 IFITM3 BCL3 ERF AGTRAP ST6GALNAC6 LFNG SH3BGRL3 TRIM8 MVB12A RPS16 LSM10 GNB2
PQBP1 ABHD14B ATP5MC2 CSK MAP2K3 ATF5 NOTCH1 FTL AGAP3 NECTIN2 SEPTIN9 SLC66A2 BAX ESR2 TWF2 PRKCD GADD45B ARHGDIA MCAM PLPPR2 PPP1R9B CD81 CDKN2D FHOD1 MPND
GUK1 AIP CUEDC2 RRAS
